negative regulation of cell-cell adhesion mediated by integrin
Gallus gallus, Gene Ontology annotations

Any process that stops, prevents, or reduces the frequency, rate, or extent of cell-cell adhesion mediated by integrin.

Identifier: GO:0033633
Synonyms: negative regulation of cell-cell adhesion mediated by integrin complex
Parent terms: is a negative regulation of cell-cell adhesion; is a negative regulation of cell adhesion mediated by integrin; is a regulation of cell-cell adhesion mediated by integrin
Regulates: negatively regulates cell-cell adhesion mediated by integrin
Aspect: biological process
Evidence codes: IEA electronic annotation

Genes annotated directly (2):
- SWAP70 (switching B cell complex subunit SWAP70): involved in, IEA
- WNK1 (WNK lysine deficient protein kinase 1): involved in, IEA
